GI-1
Homo sapiens, Enrichr library DepMap CRISPR GeneDependency CellLines 2023

Set type: genes whose CRISPR knockout reduces the fitness of a cancer cell line
Resource: https://depmap.org/

Genes (329):
CTDNEP1, FAAP24, LCE2C, NME2, ICE2, AQP7, CHTF18, RPS10, ADAT2, PPP6R3, ORC3, PNKP, GFM1, KRTAP10-9, POLE3, LCE1F, GOLGA8R, RPL35A, TBC1D10C, RPL41, MEIOC, TRIR, GOLGA6L6, TNPO1, DPY30,
METTL17, TADA2A, MYBL2, ELOF1, OR1D5, YEATS2, AK2, CTNNBIP1, PLEKHM1, RPS2, E2F3, SIGLEC11, UFC1, PIK3CA, POTEH, MBTPS2, RRP36, CBFB, SMG8, CPD, LARP4, NFRKB, SRRD, NR2C2AP, FERMT2,
PTGES3, DPH2, MRPS25, BRD2, EEFSEC, SETD5, UBR5, ZNF511, TEFM, SPATA31A7, EDC4, GPATCH8, MED25, B3GAT3, KMT2D, LIN7C, CWC25, SNRPA, SAFB, UBE4B, NUDT17, SMG1, AIFM1, HEMK2, NSUN4,
MRPL47, SUZ12, NDUFA13, MEX3A, FAF2, EP300, PPP4R3A, SPAG5, STN1, RGPD4, UTP14A, SMPD4, MRE11, C19orf25, RARS2, ATXN10, PHC1, SNRPD3, BLTP2, WDR83OS, EEF1A1, SEPSECS, MAPKAP1, ARID2, ARHGAP11A,
RANBP1, PIK3R1, SOS1, ADAT3, KATNB1, KHSRP, XYLT2, HUS1, SACS, INHBE, TXNRD1, PRDM10, CNOT7, LARS2, MIX23, TBC1D28, STRIP1, VDAC2, DDA1, KDM8, FOSL1, CTC1, TUBG2, ZC3H10, FLII,
MARCHF9, ITGB5, RPRD1B, MRPS35, MRPS27, NFE2L3, NDUFV1, SLC25A28, OR4A5, NFE2L1, TACC3, AGAP9, SUMO2, HSF1, FUBP1, MEIS2, RPL36A, ZC3H3, DNLZ, OR4S1, NASP, CIP2A, GGNBP2, MRPS17, LRRC37A2,
RPP25L, INTS10, TRIM43, EIF1AY, RRN3, CIRSR, RPL21, HAPLN2, C9orf78, CEP55, MED7, HSP90AA1, SLMAP, ITGAV, FBLIM1, USE1, DCP2, TPRKB, ENDOG, RABL2A, KRABD5, UBA5, KAT7, PTK2, RPL7L1,
INTS13, NPM1, RANBP3, TBX15, RPL23A, RUNX2, CARM1, DDI2, ALDOC, MRPL51, TMEM167A, ZNF526, FAM50A, LMNB1, PDCD6IP, HSD17B12, SCYL1, ENO1, CACNB3, IMMT, TRMT61A, LSM14A, RNASEH2A, MET, MCMBP,
GPR137, ZW10, INTS15, JUN, SPINK14, PDCD5, YWHAZ, GLRX3, NGLY1, HEXIM1, ADAM11, OR4C46, WARS2, HEATR3, ANAPC13, DOLK, RAD51B, ENSA, RHOA, FURIN, GOLGA6D, MRPL12, DPH1, CNOT11, DCTN1,
NSMCE1, DROSHA, DNAJB6, CDIN1, FIS1, PSMD10, PRAMEF18, VPS16, NUP35, TMCO6, FCGR1A, PHF23, RCOR2, LENG1, AARS2, TIMM50, DIAPH3, INTS4, SCAF4, DDX1, SDHAF2, KMT2A, MEAF6, BRCA1, NARS2,
THOC6, PRB2, GOLT1B, MPRIP, LCE1B, PSTK, DSCC1, CHD8, MYG1, INTS14, CEPT1, NDUFB1, ANKRD52, SPCS1, DICER1, RPL6, RPSA, STIP1, MZT2B, HSPA14, ARTN, RPL13A, WAC, MRPL58, AHCYL1,
SAMD4B, UNC50, SLC25A26, XRCC2, PPP6C, TEN1, SEPTIN2, GOLGA6B, LMNA, ARMC5, VPS45, NFU1, ISCA1, SPRR1B, RNF168, DPH6, C18ORF21, KRTAP5-3, DET1, SLC35B2, RP9, PC, PRAMEF20, ACSL3, TSEN34,
TFAP4, DOLPP1, WDR36, TNFRSF8, POLR1G, CHTF8, COG4, POLG, AAAS, TSLIG3B, TUFM, RPL15, THRAP3, COP1, RNF123, POT1, SELENBP1, CNTNAP3, C1D, ZFC3H1, FBXO42, VPS4A, CCDC43, NXT1, WDR70,
VEZT, MRPL20, EAF1, USP18
